Organism: Rattus norvegicus
Source: Gene Ontology annotations
Aspect: biological process
Evidence codes: ISO sequence orthology

Genes annotated directly (1):
- Wnt7b (Wnt family member 7B): acts upstream of or within, ISO

GO term: outer medullary collecting duct development
The process whose specific outcome is the progression of the outer medullary collecting duct over time, from its formation to the mature structure. The outer medullary collecting duct is the portion of the collecting duct that lies in the renal outer medulla.
Identifier: GO:0072060
Parent terms: is a collecting duct development
